GO term: proton-transporting ATP synthase complex
Species: Candida albicans SC5314
Database: Gene Ontology annotations
Description: A proton-transporting two-sector ATPase complex that catalyzes the phosphorylation of ADP to ATP during oxidative phosphorylation. The complex comprises a membrane sector (F0) that carries out proton transport and a cytoplasmic compartment sector (F1) that catalyzes ATP synthesis by a rotational mechanism; the extramembrane sector (containing 3 a and 3 b subunits) is connected via the d-subunit to the membrane sector by several smaller subunits. Within this complex, the g and e subunits and the 9-12 c subunits rotate by consecutive 120 degree angles and perform parts of ATP synthesis. This movement is driven by the hydrogen ion electrochemical potential gradient.
Identifier: GO:0045259
Synonyms: F1-F0 complex; hydrogen-translocating F-type ATPase complex; hydrogen-transporting ATP synthase complex
Parent terms: is a proton-transporting two-sector ATPase complex; is a cation channel complex; is a respiratory chain complex; is a catalytic complex
Aspect: cellular component
Evidence codes: IBA biological aspect of ancestor; IEA electronic annotation; ISS sequence or structural similarity; NAS non-traceable author statement

Genes annotated directly (9):
- ATP1 (F1F0 ATP synthase subunit alpha): part of, IBA
- ATP16 (F1F0 ATP synthase subunit delta): part of, IBA
- ATP17 (F1F0 ATP synthase subunit f): part of, NAS PMID:15218092
- ATP2 (F1F0 ATP synthase subunit beta): part of, IBA
- ATP4 (F1F0 ATP synthase subunit 4): part of, IEA
- ATP6 (ATPase subunit 6): part of, ISS PMID:15449175; IBA
- ATP7 (F1F0 ATP synthase subunit d): part of, IEA
- ATP8 (ATPase subunit 8): part of, ISS PMID:15449175; IBA
- ATP9 (ATPase subunit 9): part of, ISS PMID:15449175; IBA
